# neuromedin K receptor binding

Organism: Rattus norvegicus
Source: Gene Ontology annotations
Aspect: molecular function
Evidence codes: ISO sequence orthology

Binding to a neuromedin K receptor.

Genes annotated directly (2):
- Tac1 (tachykinin, precursor 1): enables, ISO
- Tac3 (tachykinin precursor 3): enables, ISO

Identifier: GO:0031836
Synonyms: neurokinin-B receptor binding
Parent terms: is a neurokinin receptor binding
